Abnormal Auditory Brainstem Response MP:0004738
Mus musculus, Enrichr library MGI Mammalian Phenotype Level 4 2024

Set type: genes associated with a phenotype
Resource: http://www.informatics.jax.org/

Genes (318):
Aak1, Acad11, Actl6b, Adamts15, Adgrv1, Adipor1, Adrb2, Afap1l2, Agap1, Agtpbp1, Agxt2, Ahsg, AKR1C4, Aldoc, Ankrd11, Ankrd24, Anxa1, Ap3d1, Aqp9, Arg2, Arhgap21, Arhgap29, Asap1, Asic3, Aspn,
Atp2b1, Atp2b2, Atp8b1, Avpi1, Baiap2l2, Bicd1, Blvrb, Bmerb1, Brd2, Bsn, Btbd8, Bzw1, C1ORF116, C2cd2l, Ca8, Calca, Camsap3, Ca3, Cbln3, Ccdc117, Ccdc166, Ccdc88c, Ccdc92, Ccn5, Cd27,
Cdc50b, Cdca5, Cdh23, Cep250, Chsy1, Cib2, Cidec, Cimap1d, Cimip2b, Ckb, Clcn1, Clec3a, Clpp, Clptm1l, Clrn1, CNTNAP5, Col9a2, Col9a3, Csf1, Csnk1g2, Csnk1g3, Cstb, CTF2P, Cyp17a1, Cyp19a1,
Dbnl, Ddb1, Ddi2, Dennd6b, Dlec1, Dnajc14, Dnajc16, Dnajc17, Dnase1, Dnmbp, Dock9, Dok7, Dpp4, Dpp8, Duoxa2, Dusp6, Dyrk1b, Dzip1l, Ect2, Eef1b2, Eef1d, Efcab7, Efhb, Eif1b, Elmo3,
Elmod1, Enpp1, Ensa, Epn3, Eps8l2, Erlec1, Espnl, Esr2, Etnppl, Eya4, Fads3, Fam120a, Fam53b, Fbxo33, Fbxo41, Fer, Ferry3, Frs2, Fscn2, Fuca1, Gata2, Gga1, Ghrhr, Gipc3, Gjb3,
Golph3, Gp6, Gpr152, Grid1, Grin1, Grxcr1, Gtf2h3, Gzf1, Hars2, Haus4, Hcn1, Ppox, Herc1, Hipk3, Hirip3, Hmgcs1, Hmx2, Hnf4g, Homer2, Hoxa2, Hsd17b4, HSFY1, Idua, Ikzf5, Il1r2,
Iqgap2, Ist1, Jakmip2, Kcne1, Kif13a, Kif5a, Klhdc8b, Klk5, Krtcap2, Lcorl, LDHAL6A, Ldlr, Tbx1, Lpcat2, Lrig1, Lsm1, Lsm14a, Mageh1, Marveld2, Maz, Mcidas, Mcph1, Med10, Med25, Med28,
Mgrn1, Mical3, Minar2, Mkrn2, Mllt10, Mpdz, Mphosph8, Mreg, Mag, Muc5b, Myh1, Myo18b, Myo1d, Myo3a, Myo6, Nacc1, Ncmap, Ncoa2, Nedd4l, Nek2, Nin, Nipbl, Nlk, Nptn, Nr2f1,
Nrp1, Osbpl8, Otoa, Otog, Otogl, Pacsin2, Padi3, Pank2, Pax5, Pcdhb4, Pcp4l1, Phf6, Pip4k2c, Pitpnm1, Plag1, Plcb4, Plekhf2, Plin4, Plod3, Ppia, Ppp6c, PRAMEF1, Prdm5, Prrc2c, Prss36,
Ptafr, Ptchd1, Ptgs1, Qsox1, Rab10, Rab11fip3, Rab39b, Rap1gap2, Rcan3, Rcor3, REG1A, Relch, Rell1, Rest, Rfxap, Rnf10, Ror1, Rpain, Rrbp1, Rtn4, Rtn4rl2, S100a1, Sap30, Satb1, Scarb2,
Scmh1, Selenok, Serinc3, Setd5, Slbp, Slc12a2, Slc17a8, Slc20a2, Slc38a12, Slc4a10, Slc4a11, Slc5a5, Slc7a11, Slx9, Smarcc2, Sox14, Spns2, Spred1, Sptbn4, Srd5a3, Stim2, Stk38, Stradb, Stxbp1, Sun1,
Syncrip, Tasor, Tbl1xr1, Tesk2, Tg, Tle4, Tmco6, Tmem108, Tmem131l, Tmem145, Tmem51, Tmprss2, Tmtc4, Tnfrsf11b, Topors, Tox, Tprn, Trim35, Trim39, Trim69, Ttbk1, Ttyh2, U2af1, U2af2, Ube2g1,
Unkl, Usp39, Usp53, Vti1a, Wdfy1, Wdr45, Xpnpep3, Xrcc5, Ypel3, Zbtb16, Zc3h7a, Zc3h8, Zdhhc11, Zdhhc5, Zfp445, Zfp74, Zmat4, ZNF469
